Organism: Gallus gallus
Source: Gene Ontology annotations
Aspect: cellular component
Evidence codes: ISS sequence or structural similarity

Genes annotated directly (1):
- PDLIM4 (PDZ and LIM domain 4): located in, ISS

GO term: recycling endosome lumen
The volume enclosed by the membranes of a recycling endosome.
Identifier: GO:0034777
Parent terms: is a endosome lumen; part of recycling endosome
